PANC-02-03
Homo sapiens, Harmonizome dataset COSMIC Cell Line Gene CNV Profiles

Set type: cell line
Association: gene-cell line associations by copy number variation of gene across cell lines
Measurement: copy number variation by microarray

Low copy number (2):
- RRP7BP (ribosomal RNA processing 7 homolog B, pseudogene)
- SERHL2 (serine hydrolase like 2)
